# cyclin D2-CDK4 complex (GO:0097129)

Organism: Mus musculus
Source: miEAA, GO Annotations indirect mature

microRNAs (10):
- mmu-miR-5113
- mmu-miR-124-3p
- mmu-miR-195a-5p
- mmu-miR-491-5p
- mmu-miR-503-5p
- mmu-miR-497a-5p
- mmu-miR-133a-3p
- mmu-miR-145a-5p
- mmu-miR-540-3p
- mmu-miR-5110
